microRNA set: protein C-linked glycosylation via 2'-alpha-mannosyl-L-tryptophan (GO:0018406)
Species: Homo sapiens
Database: miEAA, GO Annotations indirect mature

microRNAs (134):
hsa-miR-4776-3p hsa-miR-200a-3p hsa-miR-874-5p hsa-miR-4423-5p hsa-miR-4520-3p hsa-miR-4717-5p hsa-miR-3187-5p hsa-miR-1252-3p hsa-miR-3199 hsa-miR-4638-3p hsa-miR-3664-3p hsa-miR-5703 hsa-miR-6826-3p hsa-miR-122-5p hsa-miR-4700-5p hsa-miR-642a-5p hsa-miR-6845-5p hsa-miR-637 hsa-miR-4533 hsa-miR-516b-5p hsa-miR-4469 hsa-miR-142-3p hsa-miR-1285-3p hsa-miR-378e hsa-miR-4436a
hsa-miR-8485 hsa-miR-576-5p hsa-miR-5189-5p hsa-miR-7155-5p hsa-miR-1227-5p hsa-miR-6501-5p hsa-miR-4667-5p hsa-miR-4421 hsa-miR-365b-5p hsa-miR-296-5p hsa-miR-8052 hsa-miR-548c-3p hsa-miR-3135b hsa-miR-422a hsa-miR-615-3p hsa-miR-367-5p hsa-miR-100-5p hsa-miR-4438 hsa-miR-20a-5p hsa-miR-6752-3p hsa-miR-128-1-5p hsa-miR-6762-5p hsa-miR-744-3p hsa-miR-141-3p hsa-miR-378a-3p
hsa-miR-4258 hsa-miR-5680 hsa-miR-3652 hsa-miR-2276-5p hsa-miR-128-2-5p hsa-miR-603 hsa-miR-378h hsa-miR-5585-3p hsa-miR-3662 hsa-miR-3183 hsa-miR-1470 hsa-miR-4782-5p hsa-miR-4518 hsa-miR-3202 hsa-miR-378d hsa-miR-4430 hsa-miR-1295b-3p hsa-miR-365a-5p hsa-miR-6789-3p hsa-miR-6721-5p hsa-miR-6773-3p hsa-miR-4480 hsa-miR-5000-3p hsa-miR-374a-5p hsa-miR-26b-5p
hsa-miR-30d-5p hsa-miR-4314 hsa-miR-6892-3p hsa-miR-375-3p hsa-miR-3679-3p hsa-miR-1299 hsa-miR-7151-3p hsa-miR-378i hsa-miR-129-5p hsa-miR-4667-3p hsa-miR-6748-3p hsa-miR-504-3p hsa-miR-612 hsa-miR-6515-3p hsa-miR-378b hsa-miR-192-3p hsa-miR-4758-3p hsa-miR-4482-3p hsa-miR-378f hsa-miR-30e-5p hsa-miR-30b-5p hsa-miR-378c hsa-miR-4516 hsa-miR-4707-3p hsa-miR-8089
hsa-miR-5704 hsa-miR-3944-5p hsa-miR-5699-3p hsa-miR-191-3p hsa-miR-483-3p hsa-miR-6860 hsa-miR-30a-5p hsa-miR-1236-3p hsa-miR-596 hsa-miR-138-2-3p hsa-miR-155-5p hsa-miR-539-5p hsa-miR-5706 hsa-miR-335-5p hsa-miR-4304 hsa-miR-4723-3p hsa-miR-3121-3p hsa-miR-1267 hsa-miR-15a-3p hsa-miR-1266-5p hsa-miR-6769b-3p hsa-miR-582-5p hsa-miR-1283 hsa-miR-609 hsa-miR-3190-3p
hsa-miR-30c-5p hsa-miR-1-3p hsa-miR-4470 hsa-miR-3620-3p hsa-miR-942-5p hsa-miR-4434 hsa-miR-27a-3p hsa-miR-6757-3p hsa-miR-4531
